Phenotype: Tessier number 4 facial cleft
Species: Homo sapiens
Database: Human Phenotype Ontology gene annotations
Description: The cleft lip is midway between the philtral ridge and the commissure of the mouth. The cleft is lateral to the normally shaped and placed nasal ala and passes onto the cheek. The cleft extends through the lower eyelid lateral to the punctum. The lacrimal system and inner canthus are normal. Microphthalmia may be present. The alveolar cleft passes between the lateral incisor and canine, as in the Number 3 cleft. The cleft passes around the pyriform aperture and continues through the portion of the maxillary sinus medial to the infraorbital foramen. The cleft terminates at the medial end of the inferior orbital rim. There is severe vertical soft tissue deficiency in a Number 4 cleft, with the medial margins of the cleft lip extending directly into the medially placed cleft of the lower eyelid. Within the medial segment of the right-sided cleft lip, muscle elements are apparently absent. Muscle bunching is noted in the ipsilateral lateral lip segment, as is seen in a typical unilateral cleft lip. The anatomically normal nasal ala is superiorly displaced in association with a severe deficiency in the overall nasal length. Marked dystopia of the right globe results in its inferior displacement into the medially deficient orbital floor and inferior rim. Both globes are otherwise normal. The complete palatal cleft passes through the maxilla medial to the infraorbital foramen and extends to the medial portion of the inferior orbital rim without evidence of an intact maxillary sinus. Bony septation persists medially, thereby separating the nasal cavity from the orbit, maxillary sinus, and mouth, which are contiguous. Marked midfacial hypoplasia is present. The cleft is manifest as asymmetry of the body of the sphenoid; it is smaller on the right, with asymmetric placement of the pterygoid plates relative to the midline. The orbital floor cleft has no communication with the inferior orbital fissure. The cleft does not extend to the skull base, but there is marked facial asymmetry associated with plagiocephaly.
Identifier: HP:0031576
Parent terms: is a Orbital cleft

Genes with this phenotype in their diseases (1):
- SPECC1L (sperm antigen with calponin homology and coiled-coil domains 1 like): Tessier number 4 facial cleft (OMIM:600251, 1/1)
